Organism: Drosophila melanogaster
Source: FlyEnrichr library GO Biological Process GeneRIF Predicted zscore
Set type: genes predicted for the term from their co-expression with genes already linked to it

Genes (96):
18w Atg17 bowl Cad96Ca Cad99C ci Cirl ck crb CtBP dally dan Dfd Delta Dlish Dll dlp Doc2 dpp drl ds ec EcR ed en
Eph Ephrin esn exd Fas3 fj fng ft fw fz fz2 gl Gli grh gukh heph hh ihog Inx2 Inx3 jing klar kug l(2)gl Lac
Lrrk mav MED24 N nkd noc Nrg Nrx-IV numb ogre Pcf11 pk PlexA PlexB Psi psq ptc Ptp10D Ptp4E pyd robo2 rols S salm sas
scrib sdk shg sinu smo sn so sog Spt6 T48 ths tkv Tnks Toll-7 Tollo trn uif vari wg wit wnd

Gene list: negative regulation of Rho protein signal transduction (GO:0035024)
